glucose homeostasis
Arabidopsis thaliana, Gene Ontology annotations

Any process involved in the maintenance of an internal steady state of glucose within an organism or cell.

Identifier: GO:0042593
Parent terms: is a carbohydrate homeostasis
Child terms with annotated genes: intracellular glucose homeostasis (27)
Aspect: biological process
Evidence codes: IMP mutant phenotype

Genes annotated directly (1):
- ERDL6 (Major facilitator superfamily protein): acts upstream of or within, IMP PMID:21984725

Further genes annotated to more specific terms (27):
VAB1 NAC060 AT4G26410 HKL1 HXK2 BZO2H3 AT3G19940 HXK1 ATHXK4 GNC bZIP1 SBE2.1 AT5G25560 SBE2.2 bHLH104 VIK AT1G27570 bHLH34 RPT5B HXK3 BZIP9 AT4G00250 AT1G27595 ABF2 AT1G47845
HKL3 AT4G00238
